Phenotype: gena
Species: Drosophila melanogaster
Database: FlyBase phenotype annotations (phenotypic class, or the anatomical structure affected)
Description: The bilateral part of the head capsule below the eyes, delimited by the occipital suture behind and the mouthparts below.
Identifier: FBbt:00004491
Parent terms: is a sclerite; part of adult head capsule
Child terms with annotated genes: vibrissal bristle (18)

Genes whose perturbation gives this phenotype (2):
- hth (homothorax): hth<C1> (somatic clone) PMID:10940621; hth<B2> (somatic clone) PMID:10940621; hth<Meis1-P2> (somatic clone) PMID:10940621
- su(f) (suppressor of forked): su(f)<12>

Further genes annotated to more specific terms (18):
aux, Chi, ct, dco, Dfd, dpp, dwg, ft, gbb, lab, Lim1, Mer, N, opa, thb, vb, wi, wuho
